Organism: Mus musculus
Source: singleCellBase
Tissue: Head

Markers, PMID 32066983 (1):
- Nms (neuromedin S)

Cell type: Pacemaker cells, Head
Papers: Spatiotemporal single-cell analysis of gene expression in the Mouse suprachiasmatic nucleus
